Organism: Mus musculus
Source: miEAA, GO Annotations indirect mature

microRNAs (14):
mmu-miR-582-5p, mmu-miR-665-3p, mmu-miR-5107-5p, mmu-miR-3089-5p, mmu-miR-139-5p, mmu-miR-509-5p, mmu-miR-9-5p, mmu-miR-706, mmu-miR-1195, mmu-miR-223-3p, mmu-miR-362-5p, mmu-miR-5135, mmu-miR-1306-5p, mmu-miR-3474

microRNA set: regulation of cilium beat frequency involved in ciliary motility (GO:0060296)
